Organism: Homo sapiens
Source: Harmonizome dataset GO Cellular Component Annotations 2023
Set type: cellular component
Association: gene-cellular component associations from curated gene annotations
Measurement: association by literature curation

Genes (18):
DSG1, CDH2, B4GALT1, PKP4, CDSN, PKP1, DSC2, PKP2, KAZN, DSG3, KLHL24, DSP, JAM3, DSG2, UBA1, JUP, DSG4, DSC1

Set: desmosome
A cell-cell junction in which: on the cytoplasmic surface of each interacting plasma membrane is a dense plaque composed of a mixture of intracellular anchor proteins; a bundle of keratin intermediate filaments is attached to the surface of each plaque; transmembrane adhesion proteins of the cadherin family bind to the plaques and interact through their extracellular domains to hold the adjacent membranes together by a Ca2+-dependent mechanism. (Gene Ontology, GO_0030057)
Link: http://amigo.geneontology.org/amigo/term/GO:0030057
